Organism: Homo sapiens
Source: miEAA, NPInter mature

microRNAs (13):
- hsa-miR-551b-5p
- hsa-miR-551a
- hsa-miR-1197
- hsa-miR-127-5p
- hsa-miR-22-3p
- hsa-miR-10a-3p
- hsa-miR-299-3p
- hsa-miR-140-3p
- hsa-miR-382-5p
- hsa-miR-665
- hsa-miR-744-3p
- hsa-miR-10b-3p
- hsa-miR-503-3p

microRNA set: NONHSAG012707
